Myalgia
Homo sapiens, DisGeNET, all sources

UMLS: C0231528
Class: Sign or Symptom

Score 0.1 to 0.3 (137):
CPT2, ANO5, CAV3, DMD, MEFV, COL1A1, COL5A1, COMT, ENO3, HADHB, IL10, MT-TK, MT-TL1, SCN4A, STIM1, TK2, ORAI1, NLRP3, ACADL, ANK1, SLC25A4, APC, FAS, ARVCF, C4A,
CAPN3, CASQ1, CLCNKB, CCR1, COL5A2, CPOX, CTLA4, CTNNB1, DCC, DGUOK, DNA2, DNASE1L3, EPB42, FKTN, FMR1, GLA, GP1BB, HADHA, HLA-B, HLA-DPA1, HLA-DPB1, HMBS, HSPG2, IL12A, IL12B,
LAMA2, LBR, LDHA, LMNA, MECP2, MT-CO1, MT-CO2, MT-CO3, MT-ND1, MT-ND4, MT-ND5, MT-ND6, MT-TE, MT-TF, MT-TH, MT-TQ, MT-TS1, MT-TS2, MT-TW, MVK, MYH7, OPA1, PDGFRA, POLG, PPARG,
PRTN3, PTPN11, RAD51, RREB1, SCN9A, SLC4A1, SLC12A3, SPTA1, SPTB, STAT4, TBX1, MLX, TLR4, TNFRSF1A, TNXB, HIRA, UFD1, VCP, CNBP, KLRC4, NTN1, MYOT, SEC24C, LPIN2, DNM1L,
DNAL4, POMT1, RBCK1, PRDM5, POLR3A, POPDC1, POLG2, DOLK, LPIN1, LEMD3, PTPN22, ACAD9, ANKRD11, DSE, RRM2B, PIGT, ERAP1, ADA2, MSTO1, TMEM126B, TWNK, PNPLA2, NLRC4, TRAPPC11, FKRP,
PYROXD1, ZNF469, OTULIN, NLRP12, FDX2, CCDC78, IL23R, JMJD1C, CAVIN1, UBAC2, CRPPA, IL12A-AS1

Score below 0.1, mostly text-mined (89):
- IL6 (interleukin 6)
- MB (myoglobin)
- NGF (nerve growth factor)
- TNF (tumor necrosis factor)
- CRP (C-reactive protein)
- IL1B (interleukin 1 beta)
- ASIC3 (acid sensing ion channel subunit 3)
- SLCO1B1 (solute carrier organic anion transporter family member 1B1)
- SLC17A5 (solute carrier family 17 member 5)
- AIF1 (allograft inflammatory factor 1)
- GPT (glutamic--pyruvic transaminase)
- HMGCR (3-hydroxy-3-methylglutaryl-CoA reductase)
- CXCL8 (C-X-C motif chemokine ligand 8)
- LALBA (lactalbumin alpha)
- RYR1 (ryanodine receptor 1)
- TRPV1 (transient receptor potential cation channel subfamily V member 1)
- MORC3 (MORC family CW-type zinc finger 3)
- ACHE (acetylcholinesterase (Yt blood group))
- AHR (aryl hydrocarbon receptor)
- AKR1B1 (aldo-keto reductase family 1 member B)
- AMPD1 (adenosine monophosphate deaminase 1)
- APRT (adenine phosphoribosyltransferase)
- SERPINC1 (serpin family C member 1)
- BDKRB2 (bradykinin receptor B2)
- TSPO (translocator protein)
- CALCR (calcitonin receptor)
- CASR (calcium sensing receptor)
- CHRM3 (cholinergic receptor muscarinic 3)
- CLCN1 (chloride voltage-gated channel 1)
- CNR1 (cannabinoid receptor 1)
- COL2A1 (collagen type II alpha 1 chain)
- CTSL (cathepsin L)
- ACE (angiotensin I converting enzyme)
- DES (desmin)
- DMPK (DM1 protein kinase)
- EPHB2 (EPH receptor B2)
- EXT1 (exostosin glycosyltransferase 1)
- FABP3 (fatty acid binding protein 3)
- FDXR (ferredoxin reductase)
- OPN1MW (opsin 1, medium wave sensitive)
- GDNF (glial cell derived neurotrophic factor)
- GH1 (growth hormone 1)
- PRLHR (prolactin releasing hormone receptor)
- HP (haptoglobin)
- HSPA1A (heat shock protein family A (Hsp70) member 1A)
- HSPA1B (heat shock protein family A (Hsp70) member 1B)
- IGF1 (insulin like growth factor 1)
- IGF2 (insulin like growth factor 2)
- IL1A (interleukin 1 alpha)
- IL18 (interleukin 18)
- KCNA4 (potassium voltage-gated channel subfamily A member 4)
- LRP1 (LDL receptor related protein 1)
- MAT1A (methionine adenosyltransferase 1A)
- MFAP1 (microfibril associated protein 1)
- MMP9 (matrix metallopeptidase 9)
- P2RX3 (purinergic receptor P2X 3)
- P2RX4 (purinergic receptor P2X 4)
- P2RX5 (purinergic receptor P2X 5)
- PIK3C2A (phosphatidylinositol-4-phosphate 3-kinase catalytic subunit type 2 alpha)
- PMAIP1 (phorbol-12-myristate-13-acetate-induced protein 1)
- MAPK1 (mitogen-activated protein kinase 1)
- MAP2K3 (mitogen-activated protein kinase kinase 3)
- ROM1 (retinal outer segment membrane protein 1)
- RYR2 (ryanodine receptor 2)
- SNRPB (small nuclear ribonucleoprotein polypeptides B and B1)
- TAC1 (tachykinin precursor 1)
- TRI-AAT9-1 (tRNA-Ile (anticodon AAT) 9-1)
- TTN (titin)
- TYMS (thymidylate synthetase)
- UCN (urocortin)
- FGF23 (fibroblast growth factor 23)
- PDE5A (phosphodiesterase 5A)
- SH3BP5 (SH3 domain binding protein 5)
- SEMA4D (semaphorin 4D)
- LILRB5 (leukocyte immunoglobulin like receptor B5)
- SLCO2B1 (solute carrier organic anion transporter family member 2B1)
- HPGDS (hematopoietic prostaglandin D synthase)
- PYCARD (PYD and CARD domain containing)
- IGF2-AS (IGF2 antisense RNA)
- TRMU (tRNA mitochondrial 2-thiouridylase)
- NLN (neurolysin)
- IL33 (interleukin 33)
- GSC (goosecoid homeobox)
- PCSK9 (proprotein convertase subtilisin/kexin type 9)
- MIR132 (microRNA 132)
- OPN1MW2 (opsin 1, medium wave sensitive 2)
- KCNJ18 (potassium inwardly rectifying channel subfamily J member 18)
- P2RX5-TAX1BP3 (P2RX5-TAX1BP3 readthrough (NMD candidate))
- OPN1MW3 (opsin 1, medium wave sensitive 3)
